Organism: Homo sapiens
Source: DSigDB
Evidence: approved drug, ChEMBL activity

Targets (1):
- CYP1A2 (cytochrome P450 family 1 subfamily A member 2): AC50 1584.89 nM

Compound: Monobenzone
